Organism: Homo sapiens
Source: Enrichr library DisGeNET
Set type: genes associated with a disease
Resource: https://www.disgenet.org

Genes (48):
AFG3L2, AHI1, APTX, ARL13B, ARMC9, ATXN2, B9D1, BRAF, CC2D2A, CEP104, CEP120, CEP290, CEP41, CPLANE1, CSPP1, DLAT, DNM1L, EXOSC3, FA2H, GBA1, GRID2, HYLS1, INPP5E, KATNIP, KIAA0586,
LAMA1, MKS1, MRE11, NPHP1, PEX2, PIBF1, PIK3R5, PNKP, RPGRIP1L, SPR, SQSTM1, TCTN1, TCTN2, TMEM138, TMEM216, TMEM231, TMEM237, TMEM67, TOE1, TPP1, TREM2, TYROBP, ZC4H2

Gene list: Defective or absent horizontal voluntary eye movements
